microRNA set: monoatomic cation transmembrane transport (GO:0098655)
Species: Mus musculus
Database: miEAA, GO Annotations indirect mature

microRNAs (54):
- mmu-miR-1187
- mmu-miR-1198-5p
- mmu-miR-134-5p
- mmu-miR-136-5p
- mmu-miR-146a-5p
- mmu-miR-146b-5p
- mmu-miR-15a-5p
- mmu-miR-181a-5p
- mmu-miR-188-5p
- mmu-miR-1903
- mmu-miR-190a-5p
- mmu-miR-194-5p
- mmu-miR-1950
- mmu-miR-1954
- mmu-miR-204-5p
- mmu-miR-217-5p
- mmu-miR-24-3p
- mmu-miR-26a-5p
- mmu-miR-290a-5p
- mmu-miR-292a-5p
- mmu-miR-297a-5p
- mmu-miR-297b-5p
- mmu-miR-297c-5p
- mmu-miR-298-5p
- mmu-miR-301b-3p
- mmu-miR-3074-5p
- mmu-miR-3082-5p
- mmu-miR-3089-3p
- mmu-miR-337-3p
- mmu-miR-339-5p
- mmu-miR-34b-5p
- mmu-miR-363-5p
- mmu-miR-425-5p
- mmu-miR-434-3p
- mmu-miR-466a-5p
- mmu-miR-466d-5p
- mmu-miR-466e-5p
- mmu-miR-466i-5p
- mmu-miR-466k
- mmu-miR-466l-5p
- mmu-miR-466m-3p
- mmu-miR-466o-3p
- mmu-miR-466p-5p
- mmu-miR-511-3p
- mmu-miR-541-5p
- mmu-miR-706
- mmu-miR-709
- mmu-miR-712-5p
- mmu-miR-713
- mmu-miR-7b-5p
- mmu-miR-876-5p
- mmu-miR-883a-3p
- mmu-miR-883b-3p
- mmu-miR-9-5p
